Organism: Homo sapiens
Source: DisGeNET, all sources
Class: Anatomical Abnormality

Score 0.1 to 0.3 (15):
- HPGD (15-hydroxyprostaglandin dehydrogenase)
- SLCO2A1 (solute carrier organic anion transporter family member 2A1)
- SMARCA2 (SWI/SNF related BAF chromatin remodeling complex subunit ATPase 2)
- RBM10 (RNA binding motif protein 10)
- CUL4B (cullin 4B)
- CD96 (CD96 molecule)
- SRCAP (Snf2 related CREBBP activator protein)
- GRIP1 (glutamate receptor interacting protein 1)
- ANKRD11 (ankyrin repeat domain 11)
- FRAS1 (Fraser extracellular matrix complex subunit 1)
- TWIST2 (twist family bHLH transcription factor 2)
- FREM1 (FRAS1 related extracellular matrix 1)
- ARX (aristaless related homeobox)
- UBR1 (ubiquitin protein ligase E3 component n-recognin 1)
- FREM2 (FRAS1 related extracellular matrix 2)

Disease: Abnormal hair pattern
UMLS: C4023721
